MCM8-MCM9 complex
Rattus norvegicus, Gene Ontology annotations

A hexameric protein complex composed of MCM8 and MCM9 and involved in homologous recombination repair following DNA interstrand cross-links.

Identifier: GO:0097362
Parent terms: is a MCM complex
Aspect: cellular component
Evidence codes: IEA electronic annotation; ISO sequence orthology; ISS sequence or structural similarity

Genes annotated directly (2):
- Mcm8 (minichromosome maintenance 8 homologous recombination repair factor): part of, ISS; IEA; ISO
- Mcm9 (minichromosome maintenance 9 homologous recombination repair factor): part of, ISS; IEA; ISO
